# MP_ABNORMAL_RETINA_ROD_CELL_OUTER_SEGMENT_MORPHOLOGY

Organism: Mus musculus
Source: MSigDB 2026.2.Mm, Mammalian Phenotype Ontology

any structural anomaly of the retinal rod cell region which contains stacks of membranous discs separate from the outer cell membrane that are rich in the visual pigment rhodopsin

Members (32):
Cabp4, Cerkl, Chd7, Cln8, Cngb1, Crx, Cyp4v3, Elovl4, Fmr1, Gnat1, Grk1, Iqcb1, Mef2d, Mfsd2a, Msi1, Ntrk2, Pank2, Pde6d, Pex1, Prcd, Prom1, Prph2, Rdh12, Rho, Rom1,
Rpe65, Rpgr, Sag, Samd7, Sema4a, Stra6, Tmem138

Exact source: MP:0008456
